Liver_Cox06_20genes
Homo sapiens, GeneSigDB

Table 3. Gene expression profiles of lipid metabolism and lipid catabolism genes

Tissue: Liver
Study organism: Human
Platform: affy_U133Plus2
Source paper: PMID 16484296, Table31

Genes (18):
- ACAT2 (acetyl-CoA acetyltransferase 2)
- PPARA (peroxisome proliferator activated receptor alpha)
- PLA2G4B (phospholipase A2 group IVB)
- PPP2CA (protein phosphatase 2 catalytic subunit alpha)
- ECHS1 (enoyl-CoA hydratase, short chain 1)
- PAFAH1B1 (platelet activating factor acetylhydrolase 1b regulatory subunit 1)
- PLA2G6 (phospholipase A2 group VI)
- HMGCS1 (3-hydroxy-3-methylglutaryl-CoA synthase 1)
- CROT (carnitine O-octanoyltransferase)
- PIGF (phosphatidylinositol glycan anchor biosynthesis class F)
- FADS2 (fatty acid desaturase 2)
- PLD2 (phospholipase D2)
- APOL2 (apolipoprotein L2)
- ABCA1 (ATP binding cassette subfamily A member 1)
- PIGB (phosphatidylinositol glycan anchor biosynthesis class B)
- SBF1 (SET binding factor 1)
- PTGES2 (prostaglandin E synthase 2)
- PC (pyruvate carboxylase)
